Organism: Mus musculus
Source: miEAA, NPInter mature

microRNAs (8):
mmu-miR-181a-5p, mmu-miR-181b-5p, mmu-miR-181c-5p, mmu-miR-181d-5p, mmu-miR-1896, mmu-miR-23a-3p, mmu-miR-23b-3p, mmu-miR-703

microRNA set: Zfp655
